Ureteral stenosis
Homo sapiens, Human Phenotype Ontology gene annotations

The presence of a stenotic, i.e., constricted ureter.

Identifier: HP:0000071
Synonyms: Narrowing of the ureter; Ureteric stenosis
Parent terms: is a Ureteral obstruction
Child terms with annotated genes: Ureteropelvic junction obstruction (25)

Genes with this phenotype in their diseases (10):
- CDH11 (cadherin 11): Branchioskeletogenital syndrome (ORPHA:1299, occasional)
- CTLA4 (cytotoxic T-lymphocyte associated protein 4): Granulomatosis with polyangiitis (ORPHA:900, occasional)
- FLNA (filamin A): Melnick-Needles syndrome (OMIM:309350, 1/1)
- HLA-DPA1 (major histocompatibility complex, class II, DP alpha 1): Granulomatosis with polyangiitis (ORPHA:900, occasional)
- HLA-DPB1 (major histocompatibility complex, class II, DP beta 1): Granulomatosis with polyangiitis (ORPHA:900, occasional)
- NODAL (nodal growth differentiation factor): heterotaxy, visceral, 5, autosomal (OMIM:270100, 1/35)
- PIGT (phosphatidylinositol glycan anchor biosynthesis class T): multiple congenital anomalies-hypotonia-seizures syndrome 3 (OMIM:615398)
- PRTN3 (proteinase 3): Granulomatosis with polyangiitis (ORPHA:900, occasional)
- PTPN22 (protein tyrosine phosphatase non-receptor type 22): Granulomatosis with polyangiitis (ORPHA:900, occasional)
- SETBP1 (SET binding protein 1): Schinzel-Giedion midface retraction syndrome (OMIM:269150)

Further genes annotated to more specific terms (25):
- SLC35A2 (solute carrier family 35 member A2)
- MYOD1 (myogenic differentiation 1)
- BRF1 (BRF1 general transcription factor IIIB subunit)
- KMT2D (lysine methyltransferase 2D)
- SF3B2 (splicing factor 3b subunit 2)
- TBX18 (T-box transcription factor 18)
- ZMYM2 (zinc finger MYM-type containing 2)
- DHCR7 (7-dehydrocholesterol reductase)
- NSD1 (nuclear receptor binding SET domain protein 1)
- FEM1B (fem-1 homolog B)
- APC2 (APC regulator of Wnt signaling pathway 2)
- KDM6A (lysine demethylase 6A)
- IFT140 (intraflagellar transport 140)
- HNF1B (HNF1 homeobox B)
- HOXA13 (homeobox A13)
- PIGL (phosphatidylinositol glycan anchor biosynthesis class L)
- EYA1 (EYA transcriptional coactivator and phosphatase 1)
- YY1 (YY1 transcription factor)
- EHMT1 (euchromatic histone lysine methyltransferase 1)
- SLC26A1 (solute carrier family 26 member 1)
- SOX17 (SRY-box transcription factor 17)
- GNB1 (G protein subunit beta 1)
- SIX1 (SIX homeobox 1)
- SIX5 (SIX homeobox 5)
- DSTYK (dual serine/threonine and tyrosine protein kinase)
